Organism: Homo sapiens
Source: ChEA3 tissue library, colon
Content: genes co-expressed with the factor in samples of this tissue

Co-expressed genes (300):
PTDSS2, RBM10, NELFB, CTBP1, TCF3, RPL18, RANGAP1, PIGQ, AKT1, DPP7, AGAP3, MTA1, BRAT1, LRRC45, KAT2A, WDR5, CDC34, DVL1, VPS4A, LRFN4, SARS2, EHMT2, ZNF598, CD2BP2, IRF2BP1,
FAAP100, CENPB, OGFOD3, CSNK1G2, MTCH1, SLX9, NCAPH2, TEDC1, DAZAP1, ALKBH4, PPP5C, HDHD5, FBL, LRP3, ZMYND19, ERI3, POLR3H, STK11, GTPBP6, RNF187, MRPS26, PRR22, GNB2, SSBP4, SAMD1,
MTA2, BTBD2, RNF220, RFNG, POLD1, SCRIB, RPS6KA4, USP5, RABL6, FZR1, RRP7A, VARS2, THOP1, ZNF48, B3GALT6, DDX54, UPF1, NSUN5, SNRPB, TSR3, PAXX, STRN4, CTB-50L17.10, WDR6, UCK1,
FBXL19, SENP3, INTS1, PTPA, MAN1B1, MRPL28, RCC2, SPOUT1, DUS1L, RPL19, NR2C2AP, RNF40, RPS2, RPS10, RHBDD3, NAP1L4, TBCD, EEF1D, C1orf159, ENTR1, MTFP1, E2F1, DXO, PYGO2, HRAS,
EIF3G, TACC3, SELENOO, CNP, RPL8, SRSF9, DHX30, TBC1D10B, TSEN54, RPL24, RCC1L, GIT1, TOMM40, PPP1R14B, U2AF2, ECI1, SAPCD2, DHX37, FAU, HNRNPA0, SLC4A2, RPL27, ELAVL1, TMED1, FARSA,
COPRS, EMC10, TRIM28, MFSD12, SIVA1, RPL7A, ATAD3A, EIF3D, TRAF2, ATAD3B, MOGS, BTBD6, OGFR, WRAP73, PATZ1, NELFA, RPS20, ARMC6, GMEB2, ZDHHC8, SLC39A3, TXNL4A, ADPRS, MCRS1, ANAPC2,
PSMD13, RPL12, SMIM45, RPL14, PSMB4, UNC45A, KLF16, NENF, FPGS, TRAP1, PPM1G, PACS2, MLLT1, UBTF, NFKBIL1, DNLZ, P2RY11, TEKTIP1, SH3GL1P3, MPG, PPP1R26, RBM15B, FASTKD4, HEXIM2, SLC52A2,
EEFSEC, PSMD3, MCM7, CSNK1E, BOP1, TSPAN17, PTBP1, TNPO2, PPP6R2, RPS11, NCLN, POLRMT, SART1, LMNB2, BUD23, RPS12, RUVBL2, SAC3D1, FOXK2, CDCA4, TIMM44, EFTUD2, SPRN, ALDH16A1, CAD,
RPSA, GTF2F1, MMS19, ELAC2, TYSND1, BCL7C, ARF5, CDH24, SYMPK, KHDRBS1, PTOV1, RAB11FIP3, PPP2R3B, TRIM65, TPRA1, RPL18A, RPL29, TAF6L, DEXI, STK25, MRTO4, ZNF524, RPS21, QSOX2, CLPP,
BAP1, TUBB4B, ADCK2, RPS9, RING1, JAG2, RPL30, NUDCD3, MON1A, RPS14, ZGLP1, SCYL1, SLBP, TATDN2, PLEKHM2, NOC2L, AC012358.4, KEAP1, PYCR3, SLC66A2, PRMT1, HIRA, TFDP1, SRRT, CH507-9B2.5,
PTPMT1, ALKBH5, SSU72, GTPBP3, ACAP3, ATXN7L2, EDC4, POMGNT2, USP22, BIRC5, FBRSL1, TOMM6, NACC1, GPAT4, PAQR4, INAFM1, PIP4K2B, ILF3, MEPCE, EIF2B5, ACD, ARFGAP1, SEPHS1, HMGN2, CLUH,
THAP11, MAP3K10, PIDD1, TREX2, CDK16, TOP1MT, RPS19BP1, ZNF316, TRIP6, SMG5, B4GALT2, CCDC85B, WIZ, PGAM5, UBA1, MEX3D, CNTROB, BAG6, RNPS1, RRP1, NOP2, MRGBP, PNKP, PYCR2, CCT7

Transcription factor: MBD3 (methyl-CpG binding domain protein 3)
